# histone monoubiquitination (GO:0010390)

Organism: Mus musculus
Source: miEAA, GO Annotations indirect mature

microRNAs (5):
- mmu-miR-15a-5p
- mmu-miR-3470b
- mmu-miR-136-5p
- mmu-miR-1264-3p
- mmu-miR-3087-3p
